ATPase-coupled monoatomic cation transmembrane transporter activity
Dictyostelium discoideum, Gene Ontology annotations

Enables the transfer of a solute or solutes from one side of a membrane to the other according to the reaction: ATP + H2O + cation(out) = ADP + phosphate + cation(in).

Identifier: GO:0019829
Synonyms: ATP-dependent cation transmembrane transporter activity; cation-transporting ATPase activity
Parent terms: is a monoatomic cation transmembrane transporter activity; is a active monoatomic ion transmembrane transporter activity; is a ATPase-coupled transmembrane transporter activity
Child terms with annotated genes: P-type calcium transporter activity (3); P-type proton-exporting transporter activity (1); P-type sodium transporter activity (1); P-type potassium transmembrane transporter activity (2); P-type magnesium transporter activity (2); proton-transporting ATPase activity, rotational mechanism (13); P-type monovalent copper transporter activity (4)
Aspect: molecular function
Evidence codes: IBA biological aspect of ancestor; IEA electronic annotation

Genes annotated directly (1):
- DDB_G0268810 (magnesium-translocating P-type ATPase): enables, IBA

Genes annotated directly: enables, IEA (6):
atp7a, DDB_G0273235, DDB_G0273675, DDB_G0279183, DDB_G0284849, DDB_G0284955

Further genes annotated to more specific terms (21):
- vatB (vacuolar H+ ATPase B subunit)
- vatA (vacuolar H+-ATPase A subunit)
- vatC (H(+)-transporting ATPase)
- DDB_G0277971 (vacuolar ATP synthase subunit G)
- patA (P-type ATPase)
- DDB_G0274331 (vacuolar ATP synthase subunit D)
- DDB_G0284605 (P-type ATPase)
- vatD-2 (vacuolar ATPase subunit DVA41)
- ionA (ATPase, P-type cation exchange, alpha subunit)
- patB (P-type ATPase)
- vatF (vacuolar H+ ATPase F subunit)
- vatH (vacuolar ATP synthase subunit H)
- DDB_G0274141 (hypothetical protein)
- DDB_G0269590 (P-type ATPase)
- DDB_G0289473 (P-type ATPase)
- DDB_G0289985 (hypothetical protein)
- vatP (vacuolar ATPase proteolipid subunit)
- vatE (vacuolar H+-ATPase E subunit)
- DDB_G0267924 (Na+/K+ ATPase)
- vatM (vacuolar ATPase transmembrane subunit)
- vatD-1 (vacuolar ATPase subunit DVA41)
